ZNF311 (zinc finger protein 311)
Homo sapiens, ChEA3 tissue library, lymphatic

Content: genes co-expressed with the factor in samples of this tissue

Co-expressed genes (300):
UCHL1, DLX2, IL12A, RP11-535M15.2, IFIT3, IFNE, CCN2, IFNB1, SERPINE1, USP18, RP1-290F12.3, MDK, NEFH, BRME1, AC009299.5, FZD2, RP11-79P5.3, TMEM158, OAS3, XXBAC-BPG32J3.22, DIRAS3, TRPC3, AC234582.2, NRSN2, CTD-3162L10.5,
POPDC3, LRRIQ4, IFIT1, ZNF300, RP9P, RAB38, RIGI, ZNF560, TRAM2, QSOX1, RTN4, TAF7L, C1GALT1C1L, PNMA2, MEIOB, NIBAN2, ALX1, MTND6P3, ARL9, RP11-270L13.1, IRX5, ARHGEF33, OAS2, IFIH1, RP11-119H12.4,
IGLVVI-22-1, RGMB, FN1, ECE1, CLIC4, CATSPERE, TFPI2, NKAPL, RP11-793I11.1, CCND1, IFNWP19, OR7E22P, TSPYL5, GCK, CAPN2, DUSP5P1, NUDT11, CFAP184, SPATS2L, KRT18P17, HELZ2, RP11-478C6.5, TPD52L2, GAB4, IFIT2,
EN2, CMPK2, PLEKHG4, EXTL2, GPR156, CST1, MATN3, ISG15, ZWILCH, MX2, FGF5, RP11-381E24.1, ANO7L1, SLC6A15, CCNB3, MX1, FKBP1A, POPDC1, TRNP1, CNP, SUMO1P1, WLS, SH2D5, IGLV10-67, HPCAL1,
RP11-989E6.13, OAS1, NQO1, VIM, IFI6, HSPA8P6, DASS-397D15.4, GBX2, MINPP1, RP11-517P14.7, NRDC, GPX8, CD109, BCRP4, RP5-1121H13.1, RPS20P24, NES, FBN2, ARMCX2, PCDHGA12, YBX2, FOXL1, GNB1, C14orf39, HDAC2,
TMEM237, RP11-80H5.5, AC005307.3, ITGA5, ACTRT3, AKAP3, AC006483.5, IGLV3-19, PML, ASH2LP1, MARVELD1, LY6E, PFKP, PFN2, HERC6, RP11-1085N6.1, OMP, DLL3, CDKN2A, GANAB, GPC1, PHLDA2, AGPAT1, LRRC14B, VGF,
IGLVI-56, MTCYBP21, TIMELESS, HMGN1P35, RPL36AP51, CENPQ, CABCOCO1, MAGED1, RP11-811I15.1, HMGA2, PLAT, GPRIN1, MTND4P6, NT5E, STC2, SLC20A1, ZFR2, PTX4, PLAC8L1, TMEM201, RGS12, E2F1, ZNF185, KRT8P49, LGALS3BP,
SPOCD1, TEX15, LASP1, IFIT5, IGHV4-34, TMSB15A, PIMREG, ANXA2P1, TRIB3, TLR3, NPBWR2, PLIN3, ITGA3, MARCHF4, UNC93B2, RP11-359E7.3, LRRIQ1, HROB, MAJIN, RP11-78F17.3, PRAMENP, SLC3A2, A3GALT2, NHLRC1, LRRC42,
DHFRP1, IRX4, BTG4, TMPOP2, CTB-60B18.10, CCDC68, COL25A1, MESP2, ENC1, GPR150, GAPDHP66, RCN3, DKKL1, LOXL2, KRT8P14, ZNF300P1, ECM1, SERTAD4, RIN1, ZNF367, ITGB5, APLN, BTF3P10, POM121L1P, PGBD1,
ACTN4, FTH1P23, FNDC10, SNRPB, ANKRD63, TWIST1, RP11-578F21.10, YAP1P1, SHC1, RGS2, WNT5A, POLR3F, FZD1, HRH1, SLC39A13, RP11-501C14.7, DSN1, KRT18P28, CCBE1, BCL2L2-PABPN1, BNC1, SUMO2P19, RAD21L1, RECQL, VCL,
ANKRD13B, ARSI, ZKSCAN8P1, AGGF1P1, YME1L1, THAP10, VANGL2, GAL, FADS3, FAM81A, KIAA1549L, HSPD1P18, HSPA7, EIF4EBP1, AK4P3, HSPB1P1, CTD-2547E10.5, OR52N3P, CTD-2501B8.5, CENPVL1, RP11-141O19.1, AOX1, PCDHGC5, NPM1P17, RP11-216L13.21,
LARS1, MYOF, RP11-564P9.1, C19orf33, CSE1L, KISS1, NCSTN, AP000349.1, AP000349.2, DDX60L, GSTT2B, CTC-550B14.1, CH17-472G23.1, TM9SF4, TMEM59L, CLDN23, RNF212, IFITM9P, CPA4, GPHA2, LRRC38, TUBB4B, PPIL1, EVC, SERPINH1
